Organism: Rattus norvegicus
Source: Alliance of Genome Resources disease annotations
Evidence codes: IEA electronic annotation

Associated genes (1):
- Itk (IL2-inducible T-cell kinase): implicated via orthology, IEA based on ITK (Hsa)

Disease: lymphoproliferative syndrome 1
A lymphoproliferative syndrome characterized by autosomal recessive inheritance, early childhood onset of Epstein-Barr virus-associated immune dysregulation typically manifesting as lymphoma, lymphomatoid granulomatosis, hemophagocytic lymphohistiocytosis, Hodgkin disease, and-or hypogammaglobulinemia and that has material basis in homozygous mutation in the ITK gene on chromosome 5q32.
Identifier: DOID:0060707
Synonyms: EBV-associated lymphoproliferative syndrome, autosomal 1; ITK-RELATED DISORDER; LPFS1
Parent terms: is a autosomal recessive disease; is a lymphoproliferative syndrome
